# BORCS8-MEF2B (BORCS8-MEF2B readthrough)

Organism: Homo sapiens
Source: ChEA3 tissue library, ovary
Content: genes co-expressed with the factor in samples of this tissue

Co-expressed genes (300):
PHC2 GRIFIN RGS19 RP11-299A16.1 AC090286.2 AC079325.5 CEACAM16 MKRN6P P2RX1 AC008984.5 TNFRSF10C MICOS10P2 OR10P1 RP11-22N12.2 SIGLEC26P MCEMP1 MTND5P21 RP11-632K21.6 RP11-226P1.1 RP11-925D8.1 FLT1P1 UQCRC2P1 AC092568.1 AC097523.3 MTCO3P5
OR8J2 CEACAM4 MTND6P11 CSF3R LILRB3 DYNLT4 RP1-229K20.8 RP11-191A15.2 RNF149 RP6-186E3.1 RP5-1053E7.3 AC127383.1 RP4-576H24.4 RELT ALG1L13P FEM1AP3 HAUS1P2 OR52P2P GMIP CTD-2021A8.3 AC008984.7 NCF1B PIK3R5 ADGRG3 LILRA3
RLBP1 CTD-3088G3.8 RP11-278L15.7 MTCO2P5 RP11-1081L13.5 ATG16L2 ARF4P2 ITGAM MKNK1 MAP2K1P1 RP13-638C3.6 SLC11A1 CBLN2 AC007272.3 CTF2P RNASE8 DDX10P1 CXCR1 ELANE ACTBP8 DOK3 NLRC4 SEC14L1 KRT19P4 FMNL1
AL672296.1 TLR1 AC013264.1 NBEAL2 RP11-206L10.2 FAM238A SLA RP5-837M10.1 SPATC1 AC004069.1 RPL23AP71 SH3BP2 AC079325.6 ITGAX ADGRE3 OR51I2 STXBP2 RP11-195C7.3 DEFB129 CSF2RB ARGFXP1 TAS2R62P AC138744.2 CFP AC012314.19
DUX4L50 PCNPP5 PGS1 LLNLF-173C4.1 HK3 SIPA1 RPS16P5 NCF4 AC011380.8 MTND4P22 RNF166 SNX18P23 RP11-203M5.6 BTNL3 RP11-494M8.1 ATXN3L RP11-214J9.1 ARRB2 TNIP2 AC010522.1 R3HDM4 GRK6 TRABD CYTH4 KIAA0513
ARHGAP45 ESRRA IGHEP2 PLCB2 RRM2P3 APOBR NCF2 RP11-100G15.12 RPS3AP32 RP11-4M23.4 SLC25A37 RP11-173E2.1 RP3-354N19.3 TLR6 SLC43A2 CTB-50L17.14 RP11-1280N14.3 CTD-3187F8.6 IL1R2 TERB2 EHD1 RP11-497H16.7 RP11-122G18.7 ZNF534 RPL26P9
PIK3CD RP11-379K17.9 CD300LB RP3-369A17.6 QTGAL KCNE1 DENND3 FGF6 MYO1F RANBP10 AC018755.18 C16orf96 RP11-490K7.4 CTC-250P20.2 TREML4 XPO6 DYSF CHRNE AGAP2 FGR CD300LF MGAT1 SLC22A4 GRK2 JAML
ARL6IP1P1 AC010886.2 ASPRV1 AC133644.3 DEF8 COX5AP2 RP11-384B12.2 RPL35AP26 RP11-631M6.3 GABARAPL3 RP11-58A11.2 ETF1P3 FRAT1 RASSF2 PRAM1 RPL23AP24 BET1L NCLN IMPDH1 BORCS6 CSK CTD-3214H19.12 LLFOS-48D6.2 PLEKHO2 PXN
ZC3H18 HLA-W PTX4 MAP3K3 HCK SDR42E1P5 PREX1 HMGN1P38 RPL21P107 IL18R1 PPP1R2B STIMATE RPL7AP6 WDR45BP1 RPL12P7 RP11-463O9.1 TSSK3 HMGB1P3 ARHGAP27 TSPAN16 MAP2K2 RPSAP75 RHOG RAB24 MMP25
C5orf58 PLEKHM2 RP1-19N1.1 HCLS1 ORAI1 TMEM71 LINC00265-2P MXD3 SH2D3C RPS7P4 RP11-296A18.5 RILP RPL23AP61 DAAM2 PTK2B BAX AC010878.3 ZDHHC18 DBNL RP11-597G23.1 TRPC2 DCAF15 PYY2 RP5-1041C10.3 MXD1
CORO7 FTH1P2 RAB33A SGTA STX11 CTD-2568A17.1 C19orf25 FHOD1 NADK GRWD1 ATAD3A LRRC25 RAC2 PTPRE ITGB2 ARHGAP42P5 DAZAP1 TWF2 VSIR SIRT6 RIPOR2 MBD6 MIA-RAB4B NSUN5 SURF6
LMF2 STK10 SIRPB3P MRPS2 CTDP1 ABTB1 B3GNT8 NLRP6 RPS6KA4 THEMIS2 ARHGEF1 DAGLB CTC-527H23.1 FFAR2 CEACAM3 SLC25A51P3 TRAF3IP3 ARHGDIA RPL7AP64 REM2 SRM DACT3 CBX3P2 XXBAC-BCX105G6.12 IARS2P1
